# Disproportionate Tall Stature

Organism: Rattus norvegicus
Source: Rat Genome Database disease ontology annotations
Evidence codes: ISO sequence orthology

A tall and slim body build with increased arm span to height ratio (>1.05) and a reduced upper-to-lower segment ratio (<0.85), i.e., unusually long arms and legs. The extremities as well as the hands and feet are unusually slim.

Genes annotated directly (17):
- Abcc9 (ATP binding cassette subfamily C member 9): ISO from ClinVar PMID:22608503
- Alkbh8 (alkB homolog 8, tRNA methyltransferase): ISO from ClinVar PMID:25741868
- Col1a1 (collagen type I alpha 1 chain): ISO from ClinVar PMID:25741868
- Dnmt3a (DNA methyltransferase 3 alpha): ISO from ClinVar PMID:25741868
- Dync2h1 (dynein cytoplasmic 2 heavy chain 1): ISO from ClinVar PMID:24183451
- Dync2i1 (dynein 2 intermediate chain 1): ISO from ClinVar PMID:25741868
- Efemp1 (EGF-like fibulin extracellular matrix protein 1): ISO from ClinVar PMID:28492532
- Fbn1 (fibrillin 1): ISO from ClinVar PMID:10464652
- Fbn2 (fibrillin 2): ISO from ClinVar PMID:25741868
- Lama2 (laminin subunit alpha 2): ISO from ClinVar PMID:18700894
- Lrp2 (LDL receptor related protein 2): ISO from ClinVar PMID:25158045
- Mylk (myosin light chain kinase): ISO from ClinVar PMID:25741868
- Satb2 (SATB homeobox 2): ISO from ClinVar PMID:25741868
- Ski (Ski proto-oncogene): ISO from ClinVar PMID:25741868
- Syt1 (synaptotagmin 1): ISO from ClinVar PMID:25741868
- Tgfb3 (transforming growth factor, beta 3): ISO from ClinVar PMID:25741868
- Tgfbr1 (transforming growth factor, beta receptor 1): ISO from ClinVar PMID:16596670

Identifier: DOID:9005890
Parent terms: is a bone development disease
